# KE-37

Organism: Homo sapiens
Source: Enrichr library DepMap CRISPR GeneDependency CellLines 2023
Set type: genes whose CRISPR knockout reduces the fitness of a cancer cell line
Resource: https://depmap.org/

Genes (478):
AARD, AARS2, ABHD17A, ACSL3, ACSL4, ADAT3, ADSS2, AIFM1, AK2, AKR7A3, ALAD, ALX3, AMBRA1, ANKH, ANKRD11, ANKRD52, AP1B1, AP1G1, AP1M1, AQP7, ARF1, ARF6, ARHGEF5, ARID1A, ARID2,
ARID3B, ASPM, ATIC, ATP1B3, ATP5MGL, ATP6V0A2, ATP6V0E1, B3GNT4, BAP1, BCL11B, BCL6, BCS1L, BIN2, BRD2, BRD7, BRI3, BRMS1, C1QBP, C1QTNF1, CA5A, CAD, CARS2, CATSPERD, CBFB, CBX1,
CCND3, CCNF, CDK6, CEND1, CENPP, CHCHD3, CHTF8, CIP2A, CKAP2L, CLPB, CMIP, CNN2, CNOT7, COA5, COA7, COIL, COQ2, COQ7, COX5B, COX6B1, COX6C, COXFA4, CPAMD8, CSK, CTBP1,
CTBP2, CTDNEP1, CTRB2, CXXC1, CYB561A3, CYB5B, CYC1, CYP27B1, DARS2, DCAF15, DCPS, DCTD, DDA1, DDX19A, DDX39A, DGKD, DHODH, DLD, DLK1, DLST, DMXL1, DNAJA1, DNAJC19, DNLZ, DOCK2,
DPH1, DPH2, DPY30, DROSHA, DUXA, DYNC1LI1, EARS2, EEFSEC, EFR3A, EIF4E2, ELF2, ELOF1, EMC1, ENO1, EP300, FAAP20, FAM185A, FAM229A, FAM50A, FANCI, FANCM, FARS2, FBLIM1, FCHO1, FEM1A,
FH, FKBP1A, FLI1, FOXK1, FOXO3, FPGS, GART, GATA3, GATB, GCSH, GDI2, GET4, GFM1, GGNBP2, GJA3, GLRX5, GNAQ, GNB1, GOT2, GPI, GPR137, GRSF1, GSTM3, GTPBP8, GUCA2A,
H3-4, H3C1, H3C11, HADHA, HCN2, HEATR5B, HEMK2, HEXIM1, HID1, HMBS, HMGCL, HNRNPA1L2, HNRNPA2B1, HNRNPD, HNRNPR, HOXD13, HSD17B10, HSP90AA1, HSP90AB1, HSPA14, HUS1, IBA57, IFITM2, IGLON5, IGSF3,
IKZF1, IMPDH1, IMPDH2, INTS13, INTS14, ITPKB, JMJD6, KCTD5, KDM8, KDSR, KGD4, KIF18B, KLHDC8A, KMT2B, KMT2D, KRTAP17-1, KRTAP5-1, KRTAP5-3, LAGE3, LARP7, LARS2, LCMT1, LCN10, LDB1, LENG8,
LIAS, LIPT1, LIPT2, LMO3, LRP8, LYPLA2, MAFK, MAP1LC3B, MARCHF5, MBNL1, MBTD1, MDH2, MED24, MED7, METTL1, METTL17, MICOS10, MINDY2, MIOS, MIX23, MMGT1, MRM2, MRPL12, MRPL14, MRPL16,
MRPL18, MRPL19, MRPL20, MRPL23, MRPL24, MRPL28, MRPL3, MRPL40, MRPL46, MRPL50, MRPL51, MRPL58, MRPL9, MRPS17, MRPS2, MRPS25, MRPS26, MRPS27, MRPS28, MRPS35, MRPS6, MT2A, MTF1, MTG1, MTRF1L,
MXRA7, MYB, MYBL2, MYG1, MYRF, NAMPT, NASP, NCKAP1L, NCOA4, NCOA6, NDE1, NDUFA1, NDUFA10, NDUFA13, NDUFA2, NDUFA6, NDUFA8, NDUFA9, NDUFAF3, NDUFB4, NDUFB8, NDUFS1, NDUFS2, NDUFS3, NDUFS7,
NDUFV1, NFE2L3, NFKBIE, NGRN, NME2, NMNAT1, NOA1, NPRL2, NRAS, NRBF2, NSMCE1, NSUN4, NXT1, OGA, OLFML3, OR10A4, OR1D5, OR7G3, OXSM, PAPLN, PAXIP1, PCDHB2, PDCD5, PDCD6, PDCD6IP,
PDCL, PEDS1, PEF1, PET117, PFAS, PHF12, PHF23, PICALM, PIGH, PIK3CG, PIK3R5, PITRM1, PLAGL2, PLEKHM1, PNKP, POC1A, POLE3, POLE4, POLG, POLR1G, POT1, PPA2, PPCDC, PPP6C, PRADC1,
PRKRIP1, PRPF39, PSME2, PSMF1, PSTK, PTBP1, PTCD1, PTCH2, PTDSS1, PTP4A2, PUM1, PUS3, PYM1, QRSL1, RAB13, RAB5C, RAB6A, RABIF, RALGAPA1, RANBP1, RARS2, RBM15, RBSN, RCC1L, RFK,
RGP1, RHBDF1, RHOA, RICTOR, RNASEH2A, RNASEH2C, RNF40, RPIA, RPP25L, RPUSD3, RPUSD4, RTN4IP1, RTTN, RUNX1, SATB1, SDHA, SDHAF1, SDHAF2, SDHB, SEPHS2, SEPSECS, SETDB1, SFTA2, SH3GL1, SINHCAF,
SLC16A1, SLC19A1, SLC20A1, SLC25A1, SLC25A19, SLC25A26, SLC25A5, SLC25A51, SLC2A1, SLC39A9, SLC6A8, SLC7A1, SMARCA4, SMARCAL1, SMARCC1, SMIM3, SMS, SP9, SPAG5, SPDEF, SRRD, STAG2, STK11, STMN1, STN1,
STRIP1, SUCLA2, SUCLG1, SYT2, TADA1, TADA2B, TAF13, TAF1D, TAF5L, TAF6L, TAFAZZIN, TASP1, TBL1XR1, TCF3, TCF7, TDG, TEFM, TEN1, TEPSIN, TEX44, TFB1M, TGFBRAP1, THAP5, THOC6, TIMM8A,
TKT, TLE3, TMEM164, TMEM208, TMEM230, TMEM242, TMSB10, TMX2, TNNT2, TOR2A, TOR4A, TPK1, TRAF2, TRMT61A, TRNAU1AP, TRPC7, TRUB2, TSC2, TTC7A, TUBE1, TWNK, TXNRD1, TYRO3, UAP1, UBALD2,
UBE2S, UBE2T, UFM1, UMPS, UQCR10, UQCRB, UQCRQ, USE1, VPS37C, VPS45, VPS52, VTI1B, WARS2, WDR4, WDR48, WDR73, WDR86, YJEFN3, YTHDF2, ZFP36L2, ZMIZ1, ZNF143, ZNF217, ZNF469, ZNF479,
ZNF593, ZNF622, ZNHIT1
